MZF1 (myeloid zinc finger 1)
Homo sapiens, ChEA3 tissue library, retina

Content: genes co-expressed with the factor in samples of this tissue

Co-expressed genes (300):
BCOR, AKAP8L, ADARB1, DGCR6, ENDOV, MYT1, ZSCAN18, CYB5D1, SAFB2, BTBD3, LENG8, ATP9A, PPFIA3, MLLT6, MTMR3, NOL4L, PCMTD2, ITSN1, AC000095.9, DHPS, KCTD15, ZNF586, ADGRL1, ZNF875, ATRN,
ZNF337, ZNF302, EZH1, MAST1, AFF2, GRIPAP1, SUGP2, LRRC37BP1, KRI1, ZDHHC8BP, IFT27, PDE9A, EVL, KDM4B, HPS4, UBE2G2, UNC13A, TTYH1, TERF2IP, KMT5C, PDZD4, TMEM145, NFASC, ZNF536, RGS11,
LSM14A, KCTD7, MGAT3, UBAP1L, GPRASP1, DENND6B, GET1, TTC3P1, SLC2A11, ZNF75D, VASH1, ZNF41, ZNF432, CHD6, PCSK6, TSPAN7, NGRN, JMJD6, TSPAN3, TOB2, MECP2, CHRNA4, MAU2, ZNF540, ZNF772,
PTPRA, UCKL1, BBS4, GPRASP3, ATRX, ELMO2, TSPOAP1, RUNDC3A, JPH3, CECR2, OSBPL2, SYNJ1, TAFA5, RABEP1, SAT2, C2CD2, GPATCH1, TCEAL5, MAGEE1, PPM1E, PCBP3, KIZ, NAPB, SMPD3, SLC24A3,
TCP10L, ATP1B2, ANOS1, RP1-161N10.1, LAMP5, CFAP298, GPRASP2, MEGF11, CCDC136, LIN37, TENM1, IQCN, PRCD, FAM219B, TMEM59L, ZNF671, BRWD1, ATP6V0A1, SEPTIN6, SLITRK2, SYNGR1, SRRM3, BRD1, ZSCAN1, GID8,
GABARAPL2, MAN2A2, PNMA8A, ZNF418, SLC6A7, SLC22A17, ADCY1, RAB39B, VAMP2, AC025335.1, RTN2, GNAZ, RCVRN, SPIN3, NDRG3, ENO2, SEPTIN4, HIRIP3, GPATCH8, ZNF324, ATCAY, MAP7, ZNF577, SHROOM2, MAPK8IP2,
FBXO31, PALM, SLC8A2, RP4-669P10.19, PGRMC1, ZNF30, ABCG4, DYRK1A, ZNF415, GEMIN8, CYTH1, PHLPP1, ZNF780B, SNAP25, SNAP91, LMTK3, PAK3, NLGN4X, TMX4, OFD1, DIP2A, KAT8, FOXO3, SYNDIG1, COX11,
CYP2D6, CHGB, KCNAB3, DRC3, ARHGAP44, SLC17A7, SALL3, CFAP410, ABCA7, HMGN1, TRPV1, SPEM2, ZNF507, GRAMD1B, PCDHAC2, TCEAL2, ATP6V1G2, ZFR2, DCST2, KLC1, ATP1A3, SPSB3, CHD5, CTBP2, CACNA2D4,
SAMD14, PTPRT, PEG3, CNGB1, ROGDI, HDAC5, AGAP1, PLA2G6, RETREG3, GNB5, THOC2, CLCN4, ZNF844, NRXN2, HDC, PAK5, CORO2B, IGLV1-51, CELF4, MYO15B, SPTBN4, AC000041.10, NECAP1, SNRPCP1, RUNDC1,
SDR39U1, TNPO2, OR13J1, TUBGCP6, GRIK1, DLG4, LRRC4B, OLFM2, USP11, AC074141.3, ARHGAP4, ANGEL1, ZNF134, TRIM37, PSD, TUB, VEZF1, KCNIP2, DHRS11, SPECC1L, RAX2, ABLIM1, VSTM2B, ZNF385B, MADD,
SYP, CACNG5, CDIPTOSP, PIP4K2B, SLC25A14, TPD52, RSPH1, PRR36, RTN4RL1, C19orf44, DOK5, TTBK2, HELZ, YPEL3, BPTF, SMIM10L2A, GTPBP1, SYT1, MAPRE3, ZBED1, PLCD4, DNM1, SLC6A1, HNRNPH2, CRX,
LRRC46, SPEF1, DIRAS2, RP11-169I9.2, TMEM50B, UBE2QL1, CLSTN3, GUCA1C, HDAC6, PNMA3, PPP1R16B, LRIT2, PCARE, CLSTN1, VN1R1, GRIA3, NDUFA6, CACNA1F, RHPN2, RNF157, ZNF841, EPB41L2, NGB, ZNF181, ARR3
